NADPH binding
Saccharomyces cerevisiae S288C, Gene Ontology annotations

Binding to the reduced form, NADPH, of nicotinamide-adenine dinucleotide phosphate, a coenzyme involved in many redox and biosynthetic reactions.

Identifier: GO:0070402
Synonyms: NADP (reduced) binding; reduced NADP binding; reduced nicotinamide adenine dinucleotide phosphate binding
Parent terms: is a anion binding; is a NADP binding
Aspect: molecular function
Evidence codes: ISS sequence or structural similarity

Genes annotated directly (1):
- TSC10 (3-dehydrosphinganine reductase): enables, ISS
